# Germinal centre B cell, Undefined, Head and neck squamous cell carcinoma

Organism: Homo sapiens
Source: CellMarker 2.0
Tissue: Undefined
Condition: Head and neck squamous cell carcinoma

Marker genes (4):
- MME (membrane metalloendopeptidase): reported as CD10; experiment (PMID 33208941)
- TFRC (transferrin receptor): reported as CD71; experiment (PMID 33208941)
- CD19 (CD19 molecule): experiment (PMID 33208941)
- MS4A1 (membrane spanning 4-domains A1): reported as CD20; experiment (PMID 33208941)

Cell Ontology: CL:0000844
Papers: Defining HPV-specific B cell responses in patients with head and neck cancer. Nature 2020 (PMID 33208941)
